embryonic lethality at implantation
Mus musculus, Mouse Genome Informatics, Mammalian Phenotype annotations of single-gene genotypes

death due to failure of implantation (Mus: E4.5)

Identifier: MP:0008527
Parent terms: is a embryonic lethality prior to organogenesis
Child terms with annotated genes: embryonic lethality at implantation, complete penetrance (35); embryonic lethality at implantation, incomplete penetrance (7)

Genes whose perturbation gives this phenotype (6):
- Alg14 (asparagine-linked glycosylation 14): Alg14<tm2b(EUCOMM)Hmgu>/Alg14<tm2b(EUCOMM)Hmgu>
- Ctcf (CCCTC-binding factor): Ctcf<tm1.1Gfili>/Ctcf<tm1.1Gfili> PMID:22532833
- Mut1091: Mut1091/Mut1091
- Mut1139: Mut1139/Mut1139
- Znhit1 (zinc finger, HIT domain containing 1): Znhit1<em1(IMPC)J>/Znhit1<em1(IMPC)J> PMID:39194072
- Znhit2 (zinc finger, HIT domain containing 2): Znhit2<em1(IMPC)J>/Znhit2<em1(IMPC)J> PMID:39194072

Further genes annotated to more specific terms (42):
Taf12 Hspa5 Vezt Rock1 Topbp1 Mut955 Cnot3 Thoc1 Egfr Krd Mbtps1 Nusap1 Smarcb1 Rpl38 Fk Ptpn11 Zfp830 a B3galnt1 Tsix Mut1170 Uba1 Taf5 Smg6 Flii
Eftud2 Zc3h4 Pkm Bsg Pafah1b1 Mut960 Ube2q1 Med28 Tbp Tyr Dsg2 Sap130 Orc1 Mcl1 Klf5 Actb Dnajc2
